Compound: SITAGLIPTIN
Species: Homo sapiens
Database: Probes & Drugs

Targets (8):
- ACE (angiotensin I converting enzyme): biochemical pActivity 4.96
- DPP IV: biochemical pActivity 4.75
- DPP4 (dipeptidyl peptidase 4): inhibitor; biochemical pActivity 8.1; cellular pActivity 7.8; drug target
- DPP7 (dipeptidyl peptidase 7): biochemical pActivity 4.22
- DPP8 (dipeptidyl peptidase 8): biochemical pActivity 4.32; cellular pActivity 4.96
- DPP9 (dipeptidyl peptidase 9): biochemical pActivity 4.19; cellular pActivity 4.7
- FAP (fibroblast activation protein alpha): biochemical pActivity 4.88; cellular pActivity 4.07
- HTR2A (5-hydroxytryptamine receptor 2A): biochemical pActivity 5.5
